microRNA set: Highly expressed in Smooth muscle cell internal thoracic
Species: Rattus norvegicus
Database: miEAA, Cellular miRNAome Highly expressed mature

microRNAs (8):
rno-let-7c-5p, rno-miR-21-5p, rno-miR-27a-3p, rno-miR-125b-5p, rno-miR-22-3p, rno-miR-10a-5p, rno-miR-100-5p, rno-miR-99b-5p
